Transcription factor: ZNF740 (zinc finger protein 740)
Organism: Homo sapiens
Source: TFLink, small- and large-scale evidence

Targets (1687):
AAK1, AAMDC, AARS1, ABCA7, ABHD17A, ABHD6, ABI1, ABITRAM, ABL2, ABTB2, ACADSB, ACAP3, ACTB, ACTR3, ACTR3B, ACTR8, ACYP1, ACYP2, ADAM17, ADAMTSL5, ADAR, ADD2, ADD3, ADGRE2, ADGRE5,
ADGRL1, ADH5, ADK, ADNP, ADPGK, ADPRS, ADSS1, AFF1, AFF4, AGAP1, AGAP2, AGPAT3, AGRN, AHDC1, AHNAK2, AIG1, AKAP9, AKIRIN1, AKT2, AKT3, ALAD, AMD1, AMFR, AMN1, AMOTL1,
AMPD2, AMPD3, ANAPC13, ANAPC16, ANAPC2, ANKIB1, ANKMY2, ANKRD11, ANKRD13B, ANKRD13C-DT, ANKRD28, ANKRD34A, ANKRD50, ANKRD62, ANKS1A, ANO7, ANP32A, ANP32B, ANP32E, ANTKMT, ANXA4, AP1G1, AP2A1, AP3M1, AP4S1,
APBA2, APC2, APEH, APH1A, API5, APOM, APTX, AQP6, ARAF, ARAP1, ARAP3, ARCN1, ARFGAP2, ARFIP1, ARHGAP22, ARHGAP23, ARHGAP5, ARHGEF25, ARHGEF37, ARHGEF7, ARID4B, ARID5B, ARL2, ARL2-SNX15, ARL5A,
ARL6IP6, ARNT, ARPC1B, ARPC5, ARRDC2, ASB7, ASCC1, ASH1L, ASTN2, ASXL1, ATF6B, ATG13, ATP11B, ATP11C, ATP1B2, ATP1B3, ATP2B4, ATP2C1, ATP5F1A, ATP5F1D, ATP5MC1, ATP5ME, ATP5PF, ATP6V1A, ATP6V1E2,
ATP6V1G2, ATP6V1G2-DDX39B, ATP7B, ATP8A1, ATP8B3, ATXN1L, ATXN2, ATXN2L, ATXN7L2, ATXN7L3, AUP1, B4GAT1, BAG2, BAZ2B, BBC3, BBX, BCAR1, BCAT2, BCL2L1, BCL2L2, BCL3, BCL6, BCL9, BCL9L, BCORL1,
BCR, BEST1, BFAR, BHLHE40, BLVRA, BLVRB, BMI1, BMP2K, BNIP1, BPTF, BRAF, BRD2, BRD3, BRD7, BRI3, BRPF3, BRSK1, BRWD3, BUD23, BZW2, C11orf24, C11orf71, C11orf98, C14orf93, C19orf38,
C19orf44, C19orf73, C1orf174, C1orf50, C1orf74, C1RL, C2, C21orf58, C2orf81, C3orf38, C4orf36, C6orf136, C6orf62, C6orf89, C8G, C8orf58, C9orf43, CA11, CACNA1A, CACNA1H, CACNA2D2, CACNB1, CACNG8, CADM1, CALM1,
CALM2, CALM3, CALR, CALR3, CAMK2N1, CAMSAP2, CAMTA2, CAND1, CAPN1, CAPZA1, CAPZB, CARD11, CARINH, CARS2, CASTOR2, CASZ1, CBFA2T3, CBX3, CBX8, CCDC106, CCDC137, CCDC163, CCDC183, CCDC28A, CCDC28A-AS1,
CCDC66, CCDC77, CCDC78, CCDC85B, CCDC86, CCDC92, CCL27, CCNB3, CCND2, CD9, CDC16, CDC25C, CDC26, CDC42BPB, CDC42EP1, CDC42SE1, CDC73, CDCA2, CDCA4, CDHR3, CDK12, CDK13, CDK5RAP2, CDK5RAP3, CDK6,
CDKL3, CEBPG, CEP131, CEP164, CEP170, CEP63, CERS4, CERT1, CETN3, CFAP298, CFAP298-TCP10L, CFAP410, CGGBP1, CGRRF1, CHCHD10, CHCT1, CHD1, CHD3, CHD4, CHD7, CHIC1, CHRM1, CHRNA1, CHRNA7, CHRNE,
CHTF18, CILP, CIMIP5, CIRBP, CITED2, CITED4, CLCF1, CLCN2, CLCN6, CLCNKB, CLDN4, CLDN6, CLIC2, CLK4, CLPX, CLTC, CMIP, CMTM3, CNIH3, CNOT12, CNOT4, CNOT8, CNPPD1, CNTN3, CNTRL,
COIL, COL1A1, COL7A1, COMT, COPA, COPS7A, COPZ1, COTL1, COX17, COX20, COXFA4L2, CPSF1, CPSF6, CPT1C, CRABP2, CRACR2B, CRB2, CREB3L1, CRK, CROCC, CRTC1, CRYZ, CSAD, CSF3R, CSKMT,
CSNK1E, CSNK2B, CTBP2, CTC1, CTCF, CTCFL, CTDP1, CTDSP1, CTPS1, CTSH, CUEDC2, CUL4B, CUL7, CUX1, CXXC5, CYB5R1, CYFIP1, CYGB, CYLD, CYREN, CYTH1, DAND5, DAXX, DAZAP2, DBNDD1,
DBP, DCAF5, DCLRE1A, DCP1B, DCTN4, DDIT3, DDX19B, DDX23, DDX54, DDX55, DECR2, DENND1B, DENND1C, DENND4B, DERL2, DGKZ, DGUOK, DHRS13, DHRS3, DHRSX, DHX40, DHX58, DIAPH1, DIS3, DIXDC1,
DKKL1, DLG4, DLL3, DLL4, DMXL1, DNAAF10, DNAAF8, DNAH2, DNAJA1, DNAJB13, DNAJB2, DNAJC14, DNAJC30, DNAJC7, DNALI1, DNMT1, DPF1, DPP8, DPP9, DPY19L4, DRAM1, DRC4, DRGX, DSN1, DSTYK,
DTD1, DUSP1, DUSP16, DUSP7, DUSP8, DVL1, DVL3, DYNC1LI2, DYNLL1, DYRK1B, E2F2, E2F3, EBP, ECI2, EED, EEF1D, EFCAB14, EFCAB5, EFHD2, EHBP1L1, EHD1, EHMT2, EIF2B5, EIF2D, EIF3J,
EIF4A1, EIF4B, EIF4E, EIF4E1B, EIF4G1, EIF4G3, EIF5A, ELAC1, ELAVL3, ELF2, ELF4, ELOC, ELOF1, ELOVL2, ELP1, EME2, EML2, EML3, ENO3, ENSA, ENTPD3, ENTPD6, EOGT, EOLA2, EP300,
EPC1, EPC2, EPHA2, EPHB4, EPM2A, ERCC1, ERFE, ERGIC1, ERP29, ESR2, ESYT1, ETF1, ETV3, EXOC3L2, EXOC3L4, EXOSC7, EZH2, F12, F2RL3, F8, FAAP20, FAM117B, FAM193A, FAM193B, FAM217B,
FAM222A, FAM222B, FAM53C, FAM78B, FARP2, FBXL19, FBXO11, FBXO24, FBXO36, FBXW7, FCHO1, FCHSD1, FERMT3, FGD6, FGFR4, FGFRL1, FIBP, FIZ1, FKBP8, FKBPL, FKRP, FLII, FLOT1, FLT3LG, FOXD3,
FOXJ2, FOXN2, FOXO4, FOXP1, FSCN1, FSD1, FTL, FUNDC2, FXN, FXR1, FXYD5, FXYD7, FZD2, FZD7, G3BP2, GAB1, GAB3, GABARAP, GAD1, GAL3ST1, GALNT16, GALNT4, GART, GATA2, GATAD1,
GATC, GCAT, GDF11, GDF15, GET1, GFI1B, GFOD1, GGA2, GGPS1, GHDC, GIGYF1, GIPR, GLA, GLI1, GLS, GLUD1, GMNN, GMPR2, GNAI2, GNB2, GNL3L, GPANK1, GPBP1, GPR107, GPR161,
GPR180, GPR21, GPR35, GPRIN1, GPSM3, GRB2, GRHPR, GRIK5, GRIN2D, GRIN3B, GRIPAP1, GRK6, GRTP1, GSK3B, GSPT1, GSTM2, GSTM4, GSTO1, GTF2I, GTF2IRD1, GTF2IRD2, GTF2IRD2B, GTF3C2, GUK1, GYS1,
H2BC5, H3-3A, H4C1, HAPSTR1, HARBI1, HAUS3, HAUS8, HCFC1, HDAC5, HDAC6, HDAC7, HDHD3, HDHD5, HDLBP, HEATR6, HERC4, HES1, HEXD, HEXIM2, HEY1, HHEX, HID1, HIF1A, HIVEP1, HJV,
HLA-DMA, HLCS, HLX, HMG20A, HMG20B, HMGA1, HMGB1, HMGN1, HMGN2, HMX3, HNRNPA2B1, HNRNPF, HNRNPH2, HNRNPH3, HNRNPL, HNRNPLL, HNRNPUL1, HOMEZ, HOXB2, HOXB3, HOXB5, HOXB6, HOXB9, HOXC13, HOXC9,
HR, HS3ST3B1, HSD3B7, HSDL2, HSF2, HSF2BP, HSP90AA1, HSP90AB1, HSP90B1, HSPA1A, HSPA1B, HSPA1L, HSPA9, HSPB8, HSPB9, HTRA2, HUS1, HYAL2, IBA57, ID1, IDH1, IDH3G, IDI1, IER2, IFIT1,
IFT122, IFT70B, IGF1R, IGF2BP2, IGF2R, IGLON5, IKZF4, IKZF5, IL6ST, ILRUN, IMPA2, IMPDH1, INF2, ING1, ING2, INHA, INHBE, INO80, INO80D, INPP5D, INPP5J, INPPL1, INSRR, INTS6, IPO8,
IRF2, IRF2BP1, IRF2BP2, IRX5, ISL2, IST1, ITGA5, ITGAV, ITPKB, ITPR2, ITPR3, JADE1, JADE2, JAG2, JPH3, JRK, JUN, JUND, KANK2, KAT2A, KAT2B, KAT6A, KAT6B, KAZALD1, KCNH2,
KCNIP2, KCNJ4, KCNJ8, KCNN1, KCTD15, KCTD21, KCTD7, KCTD9, KDELR1, KDM2A, KDM2B, KDM3B, KDM5A, KDM5B, KDM6B, KEAP1, KEL, KIAA0586, KIF13A, KIF21A, KIFC2, KLF4, KLF6, KLHDC10, KLHDC4,
KLHL13, KLHL25, KLK1, KLK10, KMT2A, KMT2C, KMT2D, KMT5B, KNL1, KPNB1, KRI1, KRIT1, KRT8, KRTCAP2, LACTB2, LAMA5, LAMTOR3, LANCL2, LAX1, LBH, LCORL, LDAF1, LDAH, LDHA, LDOC1,
LEMD1, LENG8, LEPR, LEPROTL1, LGALS1, LGI4, LHX4, LIG1, LIG4, LIMS1, LIN28A, LINS1, LMAN2L, LMF2, LMNA, LMNB2, LMO4, LMTK3, LNX2, LOC730098, LPGAT1, LPXN, LRCH1, LRCH4, LRFN4,
LRP1, LRRC27, LRRC4B, LRRC58, LRRC59, LRTOMT, LSR, LTAP1, LTBP4, LURAP1, LYL1, LZTS2, MACIR, MADD, MAFA, MAGEA1, MAGEC1, MAGED2, MAGEF1, MAGI1, MAML2, MAN1C1, MANSC1, MAP1A, MAP1B,
MAP3K12, MAP3K8, MAP7D1, MAPK11, MAPKAPK3, MARCHF2, MARCHF6, MARCHF7, MARF1, MAST1, MAT2A, MATK, MATN1, MAX, MAZ, MBD5, MBD6, MBOAT7, MCCC2, MCFD2, MCMBP, MDH1, MDM2, MDM4, ME1,
MECP2, MED13, MED13L, MED19, MED22, MED24, MEF2C, MEF2D, MEIS3, MEPCE, METAP1, METRN, METTL27, MEX3A, MEX3B, MFN1, MGAT4B, MGME1, MICALL1, MICU3, MIDN, MILR1, MIR9-1HG, MIS12, MIS18A,
MLLT10, MLLT6, MLST8, MMACHC, MME, MMGT1, MMP11, MMP17, MNS1, MOB3C, MORC2, MORF4L1, MORF4L2, MOSPD2, MPG, MPHOSPH9, MPP1, MRPL1, MRPL13, MRPL34, MRPL36, MRPL41, MRPS2, MRPS23, MSL1,
MSMP, MTA2, MTBP, MTCH2, MTF2, MTNAP1, MTPAP, MTX1, MUC4, MUL1, MVB12A, MXD1, MYC, MYCL, MYL6, MYO15B, MYO18B, MYO9B, MZT2A, MZT2B, N4BP2, N4BP2L2, NAA11, NAA38, NAA40,
NAA50, NAB2, NADK2, NAGLU, NALF1, NATD1, NBN, NBR1, NCAPH2, NCOA2, NCOR2, NDE1, NDST2, NDUFAF2, NDUFB2, NDUFS6, NEDD8, NEDD8-MDP1, NEMP1, NEO1, NES, NEXN, NFAT5, NFATC2, NFATC3,
NFE2L2, NFIB, NFIC, NFKB1, NFKB2, NFKBIA, NFKBIL1, NFYA, NFYC, NHLRC2, NIBAN2, NIPA1, NIPBL, NKRF, NKTR, NLGN2, NLK, NME3, NME4, NOSIP, NOTCH3, NOTUM, NOVA2, NR1D2, NR2F6,
NR3C2, NR4A1, NR4A3, NRIP1, NRN1L, NSD1, NSD3, NTHL1, NUCB2, NUCKS1, NUDT12, NUDT18, NUMA1, NUMBL, NUTF2, NYAP1, OAF, OARD1, OAZ1, OBSL1, ODR4, OGFOD3, OGFR, OLFM2, OPLAH,
ORC4, OTUD3, P3H1, P3H3, PAFAH1B2, PAFAH1B3, PALM, PALM3, PANK3, PANO1, PAQR6, PARK7, PARN, PASD1, PATL2, PATZ1, PAX6, PAXIP1, PBX2, PCBP1, PCBP2, PCF11, PCGF1, PCGF2, PCNX4,
PCYOX1L, PDAP1, PDE3B, PDE4A, PDE5A, PDGFA, PDGFRB, PDP1, PDS5B, PDXK, PEAK1, PEG10, PFKM, PFN1, PGAP6, PGGHG, PGM3, PHACTR2, PHC1, PHF1, PHF12, PHF21A, PHF23, PI4KB, PIAS2,
PIAS4, PICK1, PIERCE1, PIK3CA, PIK3R1, PIKFYVE, PIPOX, PITHD1, PITPNM3, PKNOX2, PKP2, PLA2G12A, PLAGL1, PLEC, PLEKHA2, PLEKHA6, PLEKHA7, PLEKHG2, PLEKHH3, PLK1, PLXNA3, PLXNB1, PLXND1, PNISR, PNO1,
PNPLA7, PNRC1, POC1B, POGZ, POLE3, POLK, POLN, POLR1D, POLR2A, POLR2E, POLR2J, POLR2J2, POLR2J3, POLR2L, POLR3E, POLR3GL, POLR3K, POMT1, POU2F1, POU3F2, POU6F1, PPFIA3, PPFIA4, PPIL4, PPM1D,
PPP1CA, PPP1CC, PPP1R10, PPP1R12A, PPP1R14A, PPP1R15B, PPP1R26, PPP1R9B, PPP2R1A, PPP2R2A, PPP2R5B, PPP3R1, PPT2, PRAME, PRDX4, PREX1, PRKAG1, PRKCB, PRKD2, PRKX, PRMT1, PRMT3, PROCA1, PRPF31, PRPF4,
PRPF40A, PRR12, PRR3, PRR34, PRR5, PRRC2A, PRRT1, PSCA, PSMA7, PSMB3, PSMB6, PSMD7, PSMD8, PSME4, PTGR3, PTPN12, PTPN18, PTPN4, PTPN7, PTPRS, PUM1, PURA, PURB, PUSL1, PYCR2,
QKI, QPCT, R3HCC1, RAB10, RAB1B, RAB2B, RAB34, RAB3A, RAB3IL1, RAB7A, RABGAP1, RAD17, RAD21, RAD51C, RAE1, RALA, RANBP3, RAP2B, RAP2C, RARA, RASA1, RASA2, RASL10B, RASSF5, RBCK1,
RBFOX2, RBM10, RBM26, RBM3, RBM39, RBM7, RBP5, RBX1, RCAN1, RCAN3, RCN1, RCOR1, RCOR3, RELA, RELT, REM2, RETREG2, RFLNA, RFX7, RGL1, RGL2, RGS12, RGS4, RHBDD2, RHBDF1,
RHBDL1, RHCE, RHOBTB3, RHOF, RHOG, RIC1, RICTOR, RILP, RILPL1, RIMKLB, RITA1, RLN3, RMND1, RND2, RNF11, RNF14, RNF2, RNF43, RNF44, ROCK2, RPGR, RPL19, RPL23A, RPL41, RPL7A,
RPLP1, RPRD2, RPS12, RPS6KA3, RPS6KA4, RPS6KB2, RPS7, RPTOR, RPUSD1, RRBP1, RREB1, RSF1, RTL6, RTN4RL2, RUMY1, RUNX1, RUVBL2, RYBP, S100A1, S100A13, S100PBP, S1PR2, SACK1E, SAE1, SAMD11,
SAMD12, SAP25, SAR1A, SAT2, SATB1, SATB2, SBK1, SBNO1, SCAMP2, SCARB1, SCIN, SCML1, SCN1B, SCN2B, SCO2, SCRT1, SCYL1, SDC4, SDCBP, SDCCAG8, SDF4, SEC13, SEC24C, SEMA4C, SEMA4G,
SEPTIN11, SEPTIN2, SEPTIN6, SETD1B, SFMBT1, SFR1, SGCE, SGO2, SH2B1, SH2B3, SH2D6, SHBG, SHFL, SHKBP1, SHLD2, SHOX2, SHROOM1, SIK3, SINHCAF, SKIDA1, SKIL, SLC12A2, SLC12A9, SLC16A6, SLC18B1,
SLC1A4, SLC20A1, SLC22A4, SLC25A17, SLC25A22, SLC25A23, SLC25A39, SLC25A42, SLC25A6, SLC2A1, SLC33A2, SLC35E1, SLC35E4, SLC35G6, SLC39A7, SLC40A1, SLC45A3, SLC61A1, SLC7A6, SLC8A2, SLCO4A1, SLX4, SMAD3, SMAD7, SMARCA1,
SMARCA4, SMG7, SMIM10L2A, SMIM10L2B, SMIM29, SMPD4, SNAI1, SNRNP25, SNX16, SOCS3, SOD2, SOX18, SOX5, SP1, SP7, SPAG1, SPART, SPEN, SPESP1, SPG7, SPRED2, SPRY2, SPTBN4, SQSTM1, SRCAP,
SRCIN1, SRGAP2, SRRM1, SRRM2, SRSF1, SRSF10, SS18L1, SSBP3, SSC4D, SSNA1, SSR1, SSR4, SSRP1, ST3GAL2, ST7L, STAG3, STAR, STAT5A, STAU1, STK11IP, STK25, STK32C, STK35, STMN1, STMN3,
STMP1, STRIP1, STRN3, STRN4, STT3B, STX10, STX16, STX16-NPEPL1, STX6, STXBP4, SUMO1, SUMO2, SUOX, SUPT20H, SUPT3H, SUPT6H, SUSD6, SYCN, SYCP2, SYNCRIP, SYNGAP1, SYT3, TACC3, TAF1, TAF11,
TAF15, TAF1D, TAF6, TAF9, TAGLN2, TAL1, TAOK1, TARBP2, TARS2, TASOR2, TBC1D32, TBC1D8B, TBCE, TBX21, TBXA2R, TBXAS1, TCAF1, TCEA1, TCF4, TCP11, TEAD2, TENT2, TENT4B, TET3, TEX14,
TEX15, TEX9, TFB2M, TFDP1, TFE3, TFEB, TFPT, TGFB1, TGFBR3, TGIF1, THAP1, THAP6, TIGD5, TIMM44, TIMM9, TIPE1, TIRAP, TKFC, TLE2, TLE3, TLE5, TLK1, TLK2, TM2D1, TM9SF4,
TMC6, TMC8, TMCC2, TMED1, TMED3, TMEM116, TMEM120B, TMEM129, TMEM164, TMEM187, TMEM216, TMEM245, TMEM253, TMEM256, TMEM256-PLSCR3, TMEM259, TMEM35B, TMEM39A, TMEM63B, TMEM70, TMIE, TMOD1, TMTC4, TMX2, TNFAIP3,
TNIK, TNK2, TNPO2, TNRC18, TNRC6A, TOB2, TONSL, TOP1MT, TOP3B, TP53INP1, TPGS1, TPP1, TPP2, TPR, TPT1, TPX2, TRABD, TRAF3, TRAF3IP2, TRAF4, TRERF1, TRIAP1, TRIB1, TRIB2, TRIM25,
TRIM32, TRIM46, TRIM8, TRMT112, TRMT61A, TRNP1, TRPA1, TRPM4, TRPS1, TSC1, TSC22D1, TSEN34, TSHZ1, TSPAN31, TSPAN4, TSPOAP1, TSPYL1, TSSC4, TTC17, TTC33, TTC5, TTC7A, TTLL12, TUBA4A, TUBA4B,
TUBB, TUBB2A, TULP2, TXN, TXN2, TYW2, TYW3, TZMP1, U2AF2, UBA6, UBA7, UBAP2L, UBE2B, UBE2E3, UBE2I, UBE2Q1, UBE2R2, UBE2V1, UBE2W, UBE2Z, UBE3A, UBE3D, UBL3, UBR1, UBR4,
UBTF, UBXN11, UCK1, UFSP1, UHRF1, UNC13A, UNK, UNKL, UPK3BL1, UPP2, UQCR11, USF2, USF3, USP21, USP22, USP32, USP34, USP38, USP44, UTP4, VAMP2, VANGL2, VAT1, VAV1, VAV2,
VCF1, VEGFA, VEGFB, VEZF1, VEZT, VIRMA, VPS11, VPS28, VPS37B, VPS51, VRTN, VSTM2L, VSTM5, WAC, WASL, WDR26, WDR37, WDR43, WDR54, WDR83, WDR83OS, WDR90, WDTC1, WIZ, WNK1,
WRNIP1, WSB2, XAB2, XKR6, XKR9, XPO1, XPO7, YES1, YIF1A, YIF1B, YLPM1, YPEL2, YRDC, YWHAE, YWHAG, YWHAZ, ZBED1, ZBED6, ZBED8L, ZBTB12, ZBTB14, ZBTB18, ZBTB2, ZBTB21, ZBTB22,
ZBTB39, ZBTB4, ZBTB41, ZBTB42, ZBTB7A, ZBTB7B, ZC2HC1C, ZC3H10, ZC3H11A, ZC3H3, ZC3H4, ZC3H7A, ZCWPW1, ZDHHC3, ZDHHC8, ZEB1, ZEB2, ZER1, ZFAND2B, ZFAND3, ZFAT, ZFP36, ZFP36L1, ZFP36L2, ZFP62,
ZFP91, ZFP91-CNTF, ZFTRAF1, ZFX, ZFYVE1, ZHX1, ZHX1-C8orf76, ZHX3, ZKSCAN2, ZKSCAN5, ZKSCAN8, ZMAT1, ZMIZ1, ZMIZ2, ZMYM2, ZNF177, ZNF200, ZNF211, ZNF217, ZNF227, ZNF280D, ZNF318, ZNF329, ZNF346, ZNF367,
ZNF384, ZNF385A, ZNF395, ZNF41, ZNF410, ZNF436, ZNF442, ZNF467, ZNF496, ZNF512B, ZNF524, ZNF579, ZNF580, ZNF581, ZNF592, ZNF623, ZNF627, ZNF628, ZNF644, ZNF653, ZNF664, ZNF671, ZNF684, ZNF687, ZNF710,
ZNF740, ZNF768, ZNF771, ZNF783, ZNF787, ZSCAN31, ZSWIM9, ZXDC, ZYG11B, ZYX, ZZEF1, ZZZ3
